Organism: Drosophila melanogaster
Source: Alliance of Genome Resources disease annotations
Evidence codes: IEA electronic annotation

Associated genes (6):
- E(z) (Enhancer of zeste): implicated via orthology, IEA based on EZH2 (Hsa)
- Psc (Posterior sex combs): implicated via orthology, IEA based on BMI1 (Hsa)
- salr (spalt-related): implicated via orthology, IEA based on SALL1 (Hsa)
- so (sine oculis): implicated via orthology, IEA based on SIX2 (Hsa)
- Su(z)12 (Su(z)12): implicated via orthology, IEA based on SUZ12 (Hsa)
- sv (shaven): implicated via orthology, IEA based on PAX2 (Hsa)

Disease: renal Wilms' tumor
Identifier: DOID:5176
Synonyms: kidney Wilms tumor; nonanaplastic renal Wilm's tumor; nonanaplastic renal Wilm's tumour; nonanaplastic renal Wilms tumor; renal Wilms' tumour
Parent terms: is a nephroblastoma
